Gene list: Benign familial infantile epilepsy
Species: Homo sapiens
Database: Enrichr library Rare Diseases GeneRIF Gene Lists
Set type: genes associated with a disease
Resource: https://www.ncbi.nlm.nih.gov/gene/about-generif

Genes (14):
- ATP1A2 (ATPase Na+/K+ transporting subunit alpha 2)
- ATP1A3 (ATPase Na+/K+ transporting subunit alpha 3)
- ATP5IF1 (ATP synthase inhibitory factor subunit 1)
- CHRNA2 (cholinergic receptor nicotinic alpha 2 subunit)
- CLCN6 (Cl-/H+ antiporter 6)
- CLIC4 (CLIC family member 4)
- KCNQ2 (potassium voltage-gated channel subfamily Q member 2)
- KCNQ3 (potassium voltage-gated channel subfamily Q member 3)
- LGI4 (leucine rich repeat LGI family member 4)
- PRRT2 (proline rich transmembrane protein 2)
- SCN1B (sodium voltage-gated channel beta subunit 1)
- SCN2A (sodium voltage-gated channel alpha subunit 2)
- SCN3A (sodium voltage-gated channel alpha subunit 3)
- SCN8A (sodium voltage-gated channel alpha subunit 8)
